Organism: Danio rerio
Source: Alliance of Genome Resources disease annotations
Evidence codes: IEA electronic annotation

Associated genes (1):
- pou4f3 (POU class 4 homeobox 3): implicated via orthology, IEA based on POU4F3 (Hsa), Pou4f3 (Mmu)

Disease: autosomal dominant nonsyndromic deafness 15
An autosomal dominant nonsyndromic deafness that is characterized by postlingual onset with high frequency progressive hearing loss and has material basis in mutation in the POU4F3 gene on chromosome 5q32.
Identifier: DOID:0110546
Synonyms: autosomal dominant deafness 15; autosomal dominant deafness 52; autosomal dominant nonsyndromic deafness 52; AUTOSOMAL DOMINANT NONSYNDROMIC HEARING LOSS 15; DEAFNESS, AUTOSOMAL DOMINANT 42; DFNA15
Parent terms: is a autosomal dominant nonsyndromic deafness
